# NUP133

Organism: Homo sapiens
Source: miEAA, miRTarBase mature

microRNAs (13):
- hsa-miR-4294
- hsa-miR-1298-3p
- hsa-miR-1303
- hsa-miR-27a-3p
- hsa-miR-1301-3p
- hsa-miR-4309
- hsa-miR-1289
- hsa-miR-3120-3p
- hsa-miR-590-3p
- hsa-miR-3126-3p
- hsa-miR-516b-5p
- hsa-miR-27b-3p
- hsa-miR-3198
